# PMC2702319 F4

Organism: Homo sapiens
Source: Enrichr library PFOCR Pathways 2023
Set type: genes read from a pathway figure of a published paper
Resource: https://pfocr.wikipathways.org/

Genes (9):
- CS (citrate synthase)
- FH (fumarate hydratase)
- FLNB (filamin B)
- DLD (dihydrolipoamide dehydrogenase)
- CAMK4 (calcium/calmodulin dependent protein kinase IV)
- ACLY (ATP citrate lyase)
- DLST (dihydrolipoamide S-succinyltransferase)
- OGDH (oxoglutarate dehydrogenase)
- CLYBL (citramalyl-CoA lyase)

Study: PMC2702319
